Organism: Homo sapiens
Source: ChEA3 tissue library, lung
Content: genes co-expressed with the factor in samples of this tissue

Co-expressed genes (300):
CA5A, OPRD1, KIR3DX1, RP11-307A17.2, TYRO3, ZNF793, CDH8, KCNA7, ZKSCAN3, HINFP, ZNF506, PDE12, ZNF519, MTO1, NPFFR1, RGMA, RP5-1000K24.2, ZNF788P, ZNF556, SERPINA10, ZNF766, MCF2L2, C4orf36, ZNF850, NANOG,
TRIM73, CYB5R5, MMS22L, TCAF2, ZNF844, C2orf81, LRRTM4, RPS6KA5, SACK1F, RP11-10O17.1, PLEKHD1, IGHVII-30-43, RAD51D, CRYBB2P1, C15orf40, MROH7, EYS, SLCO1A2, RP1L1, GYG2P1, PGM5P2, LRRC57, TPH2, MGAT4C, RP11-192H23.4,
A1BG, FAM221A, HERC2P8, ZNF562, TAF8, TBC1D32, MED9, ZNF445, ASPA, CCDC122, ZNF713, KCNB1, AL023806.1, CTC-281F24.3, HERC2P5, L2HGDH, DMC1, AC009299.4, NIBAN3, ZNF716, SHC4, XKR9, RDH16, ATP1A4, ZNF670-ZNF695,
ADCY2, SLC7A14, PCDHA4, UNC13C, RP11-308D16.2, ZBTB8B, ABRAXAS1, GSG1, METTL21A, CES3, EFCAB3, UGT8, SLC51A, CHST12, SPINK9, MAB21L3, CYSLTR1, RP11-153M7.3, TTL, TMEM182, ZNF549, ZNF765, REXO1L1P, ASB3, ZNF493,
ZNF124, INO80C, LDHAL6CP, XKR4, HTN1, ZNF169, RP11-551L14.4, GADL1, ZNF665, AC008072.1, ZNF8, CNKSR3, ACSM2B, SFXN2, ZNF667, UNC80, GUSBP3, DPY19L2P2, GNRHR2, MYLK3, HLA-L, SLC35E3, PACRGL, MYO15A, HELB,
RP1-76C18.1, DNTTIP2, FERRY3, RP11-536C10.3, TSLIG3C, SPC25, MYOM3, SHISA9, AL136097.1, ZC3H11D, LCLAT1, MTRFR, FRRS1L, BDH1, ACOT11, ORC6, ZNF383, GRIN2B, ALG11, SLC2A5, TBC1D8B, KIAA1328, GK5, TTC7B, SLC38A9,
ATP6V0A2, ZNF527, GLIPR1L2, PKD1L2, TMEM212, CDH18, SULT1B1, ANKLE1, GFOD2, OR4A14P, DGKB, CFAP92, KPNA5, ADAMTSL3, UTS2B, RASEF, FOXD4L5, TSSC2, RP11-74M13.4, ORC4, ATP10B, PDE6A, USP33, RP11-47I22.4, FGF13,
SLC5A12, CHRNA7, IRGQ, NOS1, RP1-274L7.4, RP11-526A4.1, ACBD7, GPR26, CCDC125, KIF6, FAR2P1, CCDC150, ZNF471, HTRA4, BLOC1S6, WTIP, CYB5R4, RIMS2, FAM228B, CYP1A2, TMEM45A, ZFP14, KCNMB3, OPRM1, VWA5B1,
PUS7L, ATP9B, NEGR1, ZNF480, APOL4, FSIP2, CT476828.20, TCEANC2, PARP15, RP11-402K9.1, MAPKAPK5, FLG2, LYRM7, ABHD12B, AC004813.1, ZNF568, ZNF225, MYORG, ZSCAN30, OPHN1, MTAP, AC073333.1, BBS5, KLHL33, MIPOL1,
POTEC, CCDC169, SRD5A1, ZNF555, STK3, AP002962.1, NOS2P3, GPALPP1, CYP3A5, CT476828.21, CT476828.5, RP11-111M22.2, CATSPER2, CFAP97D1, ZNF891, CTCFL, C4BPB, LINC02898, USH2A, CCDC30, AGO3, ZNF674, MRPS17P1, CHST6, GTF2IP13,
CTD-2554C21.2, ZBTB25, PRSS40A, ZNF419, RP11-169L17.3, DUX4L19, DUX4L26, CECR7, CHP2, ZNF557, CFAP69, TPO, ZNF675, SEH1L, CYP4F8, WDPCP, CLN5, SLC22A25, GALR1, FAM241A, EPPIN, ZNF529, MYT1L, AC008565.1, METTL8,
SCART1, SPP2, C2CD3, CCL28, RPS6KL1, SDR42E1, TMEM192, ERVW-1, ZNF585A, CFAP54, ACSM2A, DHODH, RP11-749H20.3, REDIC1, FTO, GOLGA8F, SLC24A4, LPAL2, SLC27A5, NEDD4, CEP43, CTD-3006G17.2, FAM135B, PCSK5, DISP2

Transcription factor: ZNF639 (zinc finger protein 639)
